Ciliary dyskinesia-bronchiectasis
Homo sapiens, Enrichr library Rare Diseases AutoRIF Gene Lists

Set type: genes associated with a disease
Resource: https://amp.pharm.mssm.edu/geneshot/

Genes (104):
IL6ST, EGF, CEP290, ARL13B, DYNC2H1, TGFB1, FGF2, AHI1, SRC, GFAP, BBS4, IFT88, DNAI1, PKD2, INPP5E, ARL6, RHOA, CA2, CNTFR, MTOR, BAP1, VANGL2, COIL, LIF, LIFR,
RHO, NOS2, POLE, RPGRIP1, TRPV4, RPE, PCM1, CD68, KIF3A, PKD1, KIF17, NES, NPHP1, VIP, OFD1, MYC, IFT20, GLI3, STAT3, MSC, NEK8, RAB8A, BBS1, SOX2, SUFU,
NGF, JAK2, INVS, CFTR, PCNA, ASL, RPGR, FBN1, ABO, ACD, ARL3, OSM, MUC5AC, NPHP4, SHH, RPGRIP1L, VEGFA, RAN, BDNF, PKHD1, GDNF, SOCS3, PTCH1, ERG, FOXJ1,
PTGS2, CRX, AURKA, SMO, STAR, TNF, MKS1, CASP3, CCDC40, HDAC6, GLI2, TMEM67, MPG, KIT, DNAH5, CLC, MKI67, ARC, REN, MCC, NODAL, CNTF, CD4, CHAT, HYDIN,
CC2D2A, GLI1, DNAH11, PAX6
